colon adenoma
Rattus norvegicus, Alliance of Genome Resources disease annotations

A colonic benign neoplasm that has material basis in epithelial tissue with glandular origin.

Identifier: DOID:0050912
Parent terms: is a colonic benign neoplasm; is a adenoma
Evidence codes: IEA electronic annotation

Associated genes (7):
- Axin2 (axin 2): marker via orthology, IEA based on AXIN2 (Hsa)
- Ccnd1 (cyclin D1): marker via orthology, IEA based on CCND1 (Hsa)
- Ccnd2 (cyclin D2): marker via orthology, IEA based on CCND2 (Hsa)
- Chka (choline kinase alpha): marker via orthology, IEA based on CHKA (Hsa)
- Rac1 (Rac family small GTPase 1): marker via orthology, IEA based on RAC1 (Hsa)
- Rbp4 (retinol binding protein 4): marker via orthology, IEA based on RBP4 (Hsa)
- Tet2 (tet methylcytosine dioxygenase 2): marker via orthology, IEA based on TET2 (Hsa)
